Meier-Gorlin syndrome 7
Mus musculus, Alliance of Genome Resources disease annotations

A Meier-Gorlin syndrome that has material basis in homozygous or compound heterozygous mutation in the CDC45 gene on chromosome 22q11.

Identifier: DOID:0080518
Synonyms: CDC45-RELATED CONDITION; MGORS7
Parent terms: is a autosomal recessive disease; is a Meier-Gorlin syndrome
Evidence codes: IEA electronic annotation

Associated genes (1):
- Cdc45 (cell division cycle 45): implicated via orthology, IEA based on CDC45 (Hsa)
